MAX (MYC associated transcriptional regulator X)
Homo sapiens, ChEA3 tissue library, muscle

Content: genes co-expressed with the factor in samples of this tissue

Co-expressed genes (300):
CCPG1, RP11-266K4.1, RAET1G, ERMAP, LINC03124, CD68, SHFL, RP11-453E17.3, SEC22B, FADD, SPART, DUXAP8, RP11-65B7.2, GOLM2, RP11-903H12.5, FAM187A, LARP6, CBR3, RP11-113D6.10, C1RL, CYP2U1, MBD2, BBOF1, ATE1OSP, IFI16,
DNAAF19, ZFP90, CD27, B2M, LMLN, RP11-145E5.5, GPR137B, FAS, BTN3A3, L3HYPDH, ADH6, H2BP1, PRR13, RP11-89K11.1, CSNK1G1, SMIM10, ZNF883, U47924.6, SP110, DRAM1, MICE, SLC35G2, ZNF23, MICB, ATG101,
RP11-495P10.9, WASHC2A, KCTD21, GABARAPL1, GS1-259H13.13, OVCA2, RP11-611L7.2, TMED6, RP11-401E5.2, PPP1R9B, REP15, LGALS9, RP4-777O23.3, LAP3, KCNK4, TRAM1, ANKRD36BP1, AC000095.12, PLGLB2, C14orf93, DHX58, CALHM6, MGAT2, SLFN5, CELF6,
NME2, DDR2, RP11-763B22.3, HLA-J, FAM86FP, IFITM4P, IRF9, MOSMO, KLRA1P, ITPRIPL2, RIOX1, MIPEPP3, FAM91A1, SLC25A1P5, STAT2, SMURF2P1, C1QTNF9B, FYRD1, TRIM26, ZBTB32, RP11-55J15.2, RRAS2, CGREF1, UBXN8, MTX1,
AC108938.5, DAB2, AC010547.9, ALX3, AC093724.2, PCED1B, RP11-335G20.7, CMTM1, RAB40A, RP11-248C1.3, SULT1A3, LGALS3, RNF185, HLA-K, ARL2BP, JADE2, NOL12, CENPBD1P, ZNF57, AP000347.4, RP11-77K12.5, RP11-106M3.2, SLC43A3, ORAI3, RP11-119D9.4,
AC018804.6, DPP4, GPR176, ADSS2, RP11-23J9.6, IFT70B, TEN1, PSMB8, WASHC2C, ALDH3B1, SNAPC1, APOL2, ZNF137P, AGAP10P, IFT70A, RP11-1223D19.1, LINC02881, SLC25A43, OR6E1P, DEFB109D, RP11-182J1.14, XPC, SCAMP1, PAQR7, E2F4,
H3P4, RP11-495P10.10, ANO7L1, PTCHD3P1, ANKRD18EP, CREBL2, LPAR1, RPS21P4, CARD6, VEGFC, SRA1, SRD5A3, RP11-369J21.13, CTD-2313N18.7, LMO7DN, TMEM260, PLSCR4, RP11-686D22.3, RP11-81A22.5, RP11-723O4.3, ESRRAP2, HEXA, RP11-844P9.2, RP4-614O4.11, CD99P1,
SGMS2, PIGCP1, CDIPTOSP, DEFB109B, UBE2L6, SERHL2, RP3-511B24.5, UCHL3, AC005779.2, RP4-733B9.1, RP11-404P21.9, TP53TG3D, TMOD3, AC023908.1, STX18, RP11-475I24.9, CTD-2547E10.6, RAB44, TK2, ALKBH6, RP11-157L3.6, SRP54-AS1, UPK1A, VPS11, RPSAP41,
ST6GALNAC6, SHQ1, TUBA3D, RP11-10K17.3, RP11-403I13.4, CTSL, MT1E, RRN3P2, OR2C3, RP11-295P9.13, AC090958.5, GPAA1P2, ZBTB45P1, PIGV, KCTD11, GJA9, RP11-141C7.5, BICC1, TLR3, CTTNBP2NL, HEXB, RP11-322E11.6, PRRT3, FAM25BP, GOLGA8M,
ZSWIM8, AC009120.3, ACMSD, CLMP, RP5-1173I20.1, STX6, ERICH6, RP11-73B2.6, ZFP92, EHBP1, AC144568.4, HIF1A, LDHAL6B, AL365273.1, RAB40AL, RP11-697N18.3, SAPCD1, PRIM2, RP3-465N24.5, BLID, PHF11, SLC15A3, TXNRD1, ZNF404, OR7E101P,
PFN1P4, NUPR2, AMMECR1L, AC007389.1, ZNF337, MS4A15, PPP1R2P1, TBK1, LIAT1, HLA-E, RP11-12A20.7, RP11-382B18.5, PTX3, TSTD3P, RP11-50E11.2, TRIM25, TRIM34, WHR1B, LA16C-306E5.2, SWAP70, LURAP1L, AC092835.2, KIZ, ZNF322, PFN1P3,
LAMP1, RP11-27I1.4, GABARAP, RP11-343C2.7, CYP4F2, CPLX3, PSMB9, IGHE, RP11-402G3.5, UBE2Q2P16, FAM27B, CTD-2285G11.1, ENO4, GLUD1P6, GLUD1P3, FAM25A, RNY4P13, OSMR, CTSO, RP11-717K11.2, NUP210P3, PID1, TMEM61, CSPG4P5, YTHDF3
